Disease: congenital myasthenic syndrome 1B
Species: Drosophila melanogaster
Database: Alliance of Genome Resources disease annotations
Description: A congenital myasthenic syndrome characterized by defects in postsynaptic neuromuscular junctions with early-onset progressive muscle weakness that has material basis in mutation in the CHRNA1 gene on chromosome 2q.
Identifier: DOID:0110662
Synonyms: CMS1B; congenital myasthenic syndrome 1B, fast-channel
Parent terms: is a autosomal dominant disease; is a autosomal recessive disease; is a Congenital Myasthenic Syndrome, Fast-Channel
Evidence codes: IEA electronic annotation

Associated genes (2):
- nAChRalpha3 (nicotinic Acetylcholine Receptor alpha3): implicated via orthology, IEA based on CHRNA1 (Hsa)
- nAChRbeta1 (nicotinic Acetylcholine Receptor beta1): implicated via orthology, IEA based on CHRNA1 (Hsa)
